Organism: Homo sapiens
Source: Harmonizome dataset DisGeNET Gene-Disease Associations
Set type: disease
Association: gene-disease associations curated from genetic association studies
Measurement: genetic association by data aggregation from genome-wide association and other genetic association studies

Genes (2833):
A2M, AAAS, AAK1, ABCA1, ABCB1, ABCB10, ABCB11, ABCB6, ABCC1, ABCC11, ABCC4, ABCC5, ABCC6, ABCC8, ABCD2, ABCG1, ABCG2, ABCG5, ABCG8, ABHD15, ABL1, ABL2, ABO, ACACA, ACACB,
ACCS, ACE, ACE2, ACHE, ACKR2, ACKR3, ACOT11, ACOT13, ACOT7, ACOX1, ACP1, ACR, ACSL1, ACSS2, ACTA2, ACTB, ACTG2, ACTN4, ACVR1, ACVR1C, ACVR2B, ACVRL1, ADA, ADA2, ADAM10,
ADAM11, ADAM17, ADAMTS1, ADAMTS13, ADAMTS4, ADAMTS9, ADAMTSL3, ADCY10, ADCY3, ADCY5, ADCY8, ADCYAP1, ADD1, ADD2, ADGRG1, ADH1B, ADH1C, ADIPOQ, ADIPOR1, ADIPOR2, ADM, ADNP, ADORA1, ADORA2A, ADORA2B,
ADRA1A, ADRA2A, ADRA2B, ADRB2, ADRB3, AFF3, AFM, AFP, AGA, AGER, AGFG1, AGPAT2, AGRP, AGT, AGTR1, AGTR2, AHR, AHRR, AHSA1, AHSG, AICDA, AIF1, AIFM1, AIM2, AIMP2,
AIRE, AKAP1, AKAP13, AKR1A1, AKR1B1, AKR1B10, AKR1C2, AKR1D1, AKT1, AKT2, AKT3, ALAS1, ALB, ALCAM, ALDH1A1, ALDH1A2, ALDH2, ALKBH1, ALMS1, ALOX12, ALOX15, ALOX5AP, ALPI, ALPK1, ALPP,
AMBP, AMD1, AMH, AMPD1, AMT, AMY2A, ANG, ANGPT1, ANGPT2, ANGPTL2, ANGPTL3, ANGPTL4, ANGPTL5, ANGPTL6, ANGPTL8, ANKRD1, ANKRD11, ANKRD2, ANKRD26, ANO1, ANPEP, ANXA1, ANXA2, AOC2, AOC3,
APBB1IP, APC, APCS, APEX1, API5, APLN, APLNR, APOA1, APOA2, APOA4, APOA5, APOB, APOC1, APOC3, APOE, APOH, APOL1, APOL3, APOM, APP, APPL1, APRT, AQP1, AQP11, AQP2,
AQP4, AQP5, AQP7, AR, ARAP1, AREG, ARF6, ARG1, ARG2, ARHGAP22, ARHGEF1, ARHGEF10, ARHGEF2, ARHGEF5, ARHGEF7, ARID2, ARID4B, ARIH1, ARL15, ARMC9, ARMH1, ARMS2, ARNT, ARPP21, ARR3,
ARRB1, ARRB2, ARRDC4, ARSA, ARTN, AS3MT, ASAH2, ASCC1, ASCC2, ASIC1, ASPSCR1, ASS1, ATF2, ATF3, ATF4, ATF6, ATG3, ATG4B, ATIC, ATM, ATN1, ATP2A1, ATP2A2, ATP2B1, ATP2B2,
ATP2C1, ATP5F1B, ATP5MK, ATP5PF, ATP6AP2, ATP6V0A2, ATP6V1H, ATP7A, ATR, AVP, AVPR1A, AVPR2, AXIN1, AXIN2, AXL, AZIN1, AZIN2, AZU1, B2M, B3GALNT1, B4GALT2, B4GALT5, BAAT, BACE1, BACE2,
BACH2, BAD, BAG3, BASP1, BAX, BAZ1B, BBOX1, BCAR1, BCAS3, BCHE, BCL2, BCL2A1, BCL2L11, BCL6, BCR, BDKRB1, BDKRB2, BDNF, BECN1, BEST1, BGLAP, BGN, BICC1, BID, BLK,
BMAL1, BMF, BMP2, BMP4, BMP6, BMP7, BMPR2, BMS1, BNIP3, BNIP3L, BPI, BPIFA2, BRAP, BRCA1, BRCA2, BRD2, BRD4, BRINP3, BRS3, BSCL2, BSG, BTBD8, BTC, BTG3, BTK,
BTN2A1, BTRC, C1QBP, C1QL3, C1QTNF12, C1QTNF3, C1QTNF5, C1QTNF6, C1QTNF7, C1QTNF9, C2, C2CD4A, C2CD4B, C3, C3AR1, C4A, C4B, C4BPA, C4B_2, C5, C5AR1, C9, CA1, CA2, CABIN1,
CACNA1C, CACNA1E, CACYBP, CAD, CADM1, CALB1, CALCA, CALCR, CALCRL, CALD1, CALHM1, CALM1, CALM2, CALM3, CALR, CAMK1D, CAMKK2, CAMP, CANX, CAP1, CAPN1, CAPN10, CAPN2, CAPN3, CAPS,
CARD14, CARM1, CARMIL1, CARS1, CARTPT, CASP1, CASP12, CASP14, CASP3, CASP7, CASP8, CASP8AP2, CASP9, CASQ1, CASQ2, CASR, CASZ1, CAT, CAV1, CAV3, CBLB, CBLIF, CBLL2, CBS, CCDC8,
CCHCR1, CCK, CCKAR, CCKBR, CCL1, CCL11, CCL15, CCL16, CCL2, CCL20, CCL21, CCL22, CCL3, CCL4, CCL4L1, CCL4L2, CCL5, CCL8, CCN1, CCN2, CCN3, CCN4, CCN5, CCND1, CCNE1,
CCNG2, CCNL1, CCR1, CCR2, CCR5, CCR6, CCR7, CCT2, CCT4, CD101, CD14, CD163, CD19, CD1D, CD248, CD27, CD274, CD28, CD2AP, CD33, CD34, CD36, CD38, CD3E, CD40,
CD40LG, CD44, CD47, CD52, CD55, CD59, CD5L, CD68, CD69, CD74, CD80, CD86, CD8A, CD93, CDAN1, CDC123, CDC25C, CDC42, CDH1, CDH11, CDH13, CDH2, CDH5, CDK2, CDK2AP2,
CDK4, CDK5, CDK5RAP3, CDKAL1, CDKN1A, CDKN1B, CDKN1C, CDKN2A, CDKN2B, CDKN3, CDNF, CEACAM1, CEACAM5, CEBPB, CEL, CELA1, CELA3A, CELA3B, CELF1, CELSR2, CENPA, CEP20, CERS2, CERS5, CERT1,
CES2, CETN1, CETP, CFAP97, CFB, CFD, CFH, CFL1, CFTR, CH25H, CHAT, CHDH, CHGA, CHI3L1, CHIT1, CHN2, CHPT1, CHRM2, CHRM3, CHRNA4, CHST3, CIAO1, CIAO3, CIB2, CIDEC,
CILP2, CIP2A, CIRSR, CISD1, CISD2, CISH, CITED2, CLCN3, CLCN7, CLCNKB, CLDN1, CLDN19, CLDN4, CLDN7, CLEC11A, CLEC16A, CLEC1B, CLK2, CLOCK, CLPS, CLU, CMA1, CMKLR1, CNBP, CNDP1,
CNDP2, CNKSR3, CNNM2, CNP, CNR1, CNTF, COL11A2, COL18A1, COL1A1, COL1A2, COL4A1, COL4A5, COL6A3, COL8A1, COL8A2, COL9A3, COLEC12, COMP, COMT, COP1, COPA, COPB2, COQ9, CORO2B, CORO7,
CORT, COX8A, CP, CPB1, CPB2, CPD, CPE, CPOX, CPQ, CPS1, CPSF4, CPT1A, CPT1B, CPT2, CPVL, CR1, CR2, CREB1, CREBBP, CREBRF, CREM, CRH, CRIPTO3, CRISP2, CRISPLD2,
CRK, CRMP1, CRP, CRTC1, CRTC2, CRX, CRY1, CRYZ, CS, CSE1L, CSF1, CSF1R, CSF2, CSF2RA, CSF3, CSK, CSN2, CSNK2A2, CST2, CST3, CSTA, CTBS, CTF1, CTH, CTLA4,
CTNNB1, CTNNBL1, CTNND1, CTRB1, CTSB, CTSC, CTSD, CTSF, CTSG, CTSH, CTSK, CTSL, CTSS, CUBN, CUL1, CUL5, CUX1, CX3CL1, CX3CR1, CXADR, CXCL1, CXCL10, CXCL11, CXCL12, CXCL13,
CXCL16, CXCL5, CXCL6, CXCL8, CXCL9, CXCR1, CXCR2, CXCR3, CXCR4, CXCR5, CXCR6, CYB5R4, CYBA, CYBB, CYC1, CYGB, CYLD, CYP11B2, CYP19A1, CYP1A1, CYP1A2, CYP21A2, CYP24A1, CYP26B1, CYP27A1,
CYP27B1, CYP2B6, CYP2C19, CYP2C9, CYP2D6, CYP2D7, CYP2E1, CYP2J2, CYP2R1, CYP3A4, CYP4B1, CYP7A1, CYP7B1, CYP8B1, DAAM1, DAB2, DACT1, DAPK1, DAPK2, DAPK3, DBH, DBP, DCAF1, DCD, DCDC2,
DCN, DCTN4, DCX, DDAH1, DDAH2, DDIT3, DDIT4, DDOST, DDT, DDX27, DDX39A, DDX39B, DEAF1, DECR1, DEFA1, DEFA3, DEFB1, DEFB103A, DEFB103B, DEFB104A, DEFB104B, DEFB4A, DEFB4B, DEGS1, DEGS2,
DENR, DERL2, DES, DESI1, DEXI, DGAT1, DGCR2, DGKA, DGKH, DGKQ, DHDDS, DHPS, DHX40, DIAPH1, DIO2, DIO3, DIRAS3, DKK1, DLAT, DLD, DLL4, DLX3, DMBT1, DMD, DMP1,
DMRTA1, DMTF1, DNAH8, DNAJB9, DNAJC3, DNASE1, DNER, DNM1L, DNM2, DNMT1, DNMT3A, DNMT3B, DOCK8, DPP4, DPT, DPYD, DPYS, DRD3, DRG1, DSC3, DSE, DSEL, DSG3, DSPP, DST,
DTL, DUOX1, DUOX2, DUSP1, DUSP12, DUSP26, DUSP4, DUSP5, DUSP6, DUSP9, DYM, DYNLL1, DYRK1A, E2F1, E2F3, EBF1, EBF2, EBI3, EBNA1BP2, ECE1, ECI2, ECSCR, EDA, EDN1, EDNRA,
EDNRB, EEA1, EEF2, EEF2K, EFEMP1, EFHD2, EFNA1, EFNB2, EGF, EGFR, EGLN1, EGR1, EHMT1, EI24, EIF2AK3, EIF2S1, EIF2S2, EIF2S3, EIF3M, EIF4A3, EIF4E, EIF4EBP1, EIF4EBP2, EIF5A, ELANE,
ELAVL1, ELAVL2, ELF3, ELK3, ELMO1, ELN, ELOVL3, ELOVL4, ELP1, ELP5, EMCN, ENAH, ENG, ENHO, ENO1, ENO2, ENOX1, ENPEP, ENPP1, ENTPD1, ENY2, EOLA1, EP300, EPAS1, EPB41L4B,
EPHA1, EPHB1, EPHB2, EPHX2, EPO, EPOR, ERBB2, ERBB3, ERBB4, ERCC1, ERCC2, ERCC4, EREG, ERFE, ERG, ERN1, ERP29, ERP44, ERRFI1, ERVW-1, ESAM, ESCO1, ESD, ESM1, ESR1,
ESR2, ESRRA, ETF1, ETS1, ETV3, EXT2, EZH2, EZR, F10, F11, F11R, F2, F2R, F2RL1, F2RL3, F3, F5, FAAH, FABP1, FABP2, FABP3, FABP4, FABP5, FADD, FADS1,
FADS2, FAF1, FAM20C, FAM3B, FAP, FAR2, FAS, FASLG, FASN, FAT1, FBL, FBLIM1, FBLN5, FBN1, FBN2, FBP1, FBRS, FBXO25, FBXO28, FBXO32, FBXO8, FBXW7, FCGR1A, FCGRT, FCN3,
FDPS, FERMT1, FES, FETUB, FFAR1, FFAR2, FFAR4, FGB, FGF1, FGF11, FGF13, FGF16, FGF19, FGF2, FGF21, FGF23, FGF3, FGF7, FGFR1, FGFR4, FGL1, FGL2, FHL1, FHL2, FIS1,
FITM1, FKBP4, FKBP5, FLAD1, FLG, FLII, FLNA, FLT1, FLT4, FLVCR1, FMO3, FN1, FN3K, FNDC5, FOLR1, FOLR2, FOS, FOSB, FOXA1, FOXA2, FOXC1, FOXD3, FOXM1, FOXO1, FOXO3,
FOXO4, FOXO6, FOXP1, FOXP2, FOXP3, FPR2, FRMD3, FSCN1, FSD1, FSD1L, FST, FTO, FUBP1, FUCA1, FURIN, FUT2, FUT8, FXN, FXYD2, FZD4, FZD5, G0S2, G6PC1, G6PC2, G6PD,
GABPA, GAD1, GAD2, GADD45A, GADL1, GAL, GAL3ST1, GALNS, GALNT3, GALP, GAP43, GAPDH, GAS1, GAS6, GAST, GATA3, GATA4, GATA6, GATM, GC, GCG, GCGR, GCH1, GCK, GCKR,
GCLC, GDE1, GDF10, GDF11, GDF15, GDF2, GDNF, GFAP, GFER, GFPT1, GFPT2, GGT1, GGTLC1, GGTLC3, GH1, GH2, GHR, GHRH, GHRL, GIMAP5, GIP, GIPC1, GIPR, GIT2, GJA1,
GJA3, GJA4, GJA5, GJB1, GJC1, GJD2, GK, GLI1, GLIPR2, GLIS3, GLO1, GLP1R, GLP2R, GLRX, GLRX5, GLUD2, GLUL, GNAO1, GNAT1, GNB3, GNLY, GNPNAT1, GOLGA6A, GOPC, GORAB,
GORASP1, GORASP2, GOT2, GP1BA, GP6, GPBAR1, GPC4, GPC5, GPIHBP1, GPNMB, GPR119, GPR132, GPR142, GPR146, GPR151, GPR158, GPR162, GPR35, GPR39, GPR42, GPR55, GPRC5A, GPRC5B, GPRC5C, GPRC6A,
GPT, GPX1, GPX3, GPX4, GRAP, GRAP2, GRB2, GREM1, GREM2, GRHL1, GRIA2, GRIK2, GRIN1, GRIN2A, GRIN2B, GRK2, GRK3, GRK4, GRK6, GRM2, GRM5, GRN, GSDMB, GSDMD, GSK3B,
GSN, GSR, GSTA4, GSTK1, GSTM1, GSTM2, GSTP1, GSTT1, GTF2H1, GTF2H4, GTF2H5, GUCA1A, GUCY1A1, GUSB, GYPA, GYPB, GYPE, GYS1, GZMA, GZMB, H1-2, H2BC12L, H6PD, HABP2, HACD1,
HAMP, HARS1, HAS2, HAVCR1, HAVCR2, HBA1, HBB, HBEGF, HBG2, HCAR1, HCAR2, HCLS1, HCN1, HCN2, HCRT, HDAC1, HDAC11, HDAC2, HDAC3, HDAC4, HDAC5, HDAC6, HDAC9, HDLBP, HEBP1,
HECTD4, HEMGN, HES1, HES5, HEY1, HFE, HGF, HGS, HHEX, HHIP, HIF1A, HK1, HK2, HLA-A, HLA-B, HLA-C, HLA-DMA, HLA-DMB, HLA-DOA, HLA-DPA1, HLA-DPB1, HLA-DQA1, HLA-DQA2, HLA-DQB1, HLA-DQB2,
HLA-DRB1, HMCN1, HMGA1, HMGA2, HMGB1, HMGCR, HMGN1, HMOX1, HNF1A, HNF1B, HNF4A, HNF4G, HNMT, HNRNPK, HOMER1, HOPX, HOXA3, HOXB3, HP, HPGDS, HPN, HPSE, HPX, HRAS, HRC,
HRH1, HS6ST1, HS6ST3, HSD11B1, HSD11B2, HSD17B7, HSD3B1, HSF1, HSP90AA1, HSP90AB1, HSPA14, HSPA1A, HSPA1B, HSPA2, HSPA4, HSPA5, HSPB1, HSPB2, HSPB3, HSPD1, HSPG2, HTR2A, HTR2C, HTRA1, HYLS1,
HYOU1, IAPP, IARS1, IBSP, ICA1, ICAM1, ICOS, ID1, ID2, IDE, IDO1, IDUA, IER3IP1, IFIH1, IFIT3, IFNA1, IFNA13, IFNA2, IFNAR1, IFNAR2, IFNG, IFNL3, IGF1, IGF1R, IGF2,
IGF2BP2, IGF2R, IGFALS, IGFBP1, IGFBP2, IGFBP3, IGFBP4, IGFBP5, IGFBP7, IGL, IGSF21, IKBKB, IKBKE, IKZF5, IL10, IL12B, IL12RB1, IL13, IL15, IL15RA, IL17A, IL17B, IL17D, IL17F, IL17RA,
IL18, IL18R1, IL19, IL1A, IL1B, IL1R1, IL1RN, IL2, IL20, IL20RA, IL21, IL22, IL23A, IL24, IL27, IL2RA, IL2RB, IL3, IL33, IL33R, IL34, IL37, IL4, IL5, IL6,
IL6R, IL6ST, IL7, IL7R, IL9, ILK, IMMT, IMPACT, IMPDH1, IMPDH2, ING1, ING2, ING4, INHBC, INPP5F, INPPL1, INS, INS-IGF2, INSIG2, INSL3, INSL5, INSM1, INSM2, INSR, INSRR,
INTU, IP6K1, IPCEF1, IPPK, IQGAP1, IRAK1, IRAK3, IRAK4, IRF1, IRF7, IRS1, IRS2, IRS4, ISG20, ISL1, ISYNA1, ITGA1, ITGA2, ITGA2B, ITGA4, ITGAM, ITGAX, ITGB2, ITGB3, ITGB7,
ITIH1, ITLN1, ITPK1, ITPR1, ITPR3, ITPRID2, IVNS1ABP, JAG1, JAK1, JAK2, JAZF1, JMJD6, JPH3, JTB, JUN, JUNB, JUND, KANK2, KAT2B, KAZN, KCNC2, KCNE1, KCNH2, KCNH6, KCNH7,
KCNJ1, KCNJ10, KCNJ11, KCNJ3, KCNJ5, KCNJ6, KCNJ9, KCNK16, KCNMA1, KCNN4, KCNQ1, KDM1A, KDM3A, KDM6A, KDM6B, KDR, KEAP1, KHDRBS1, KHK, KHSRP, KIAA0825, KIF11, KIF1A, KIF2C, KIR2DL2,
KIR2DL3, KIR2DS2, KIRREL1, KISS1, KITLG, KL, KLB, KLF10, KLF11, KLF12, KLF14, KLF15, KLF2, KLF4, KLF5, KLF6, KLF9, KLHDC7A, KLK1, KLK3, KLKB1, KLRC4-KLRK1, KLRK1, KMT2A, KMT2D,
KNG1, KNSTRN, KPNA2, KRAS, KRT16, KRT18, KRT20, KRT5, KRT8, KSR2, KTN1, LAD1, LAG3, LAMB2, LAMC2, LAMC3, LAMP2, LAMTOR2, LANCL1, LARGE1, LAT, LAT2, LBP, LCAT, LCK,
LCN1, LCN2, LCP1, LDLR, LEKR1, LEP, LEPR, LETM1, LGALS1, LGALS3, LGALS3BP, LGALS4, LGALS7, LGALS7B, LGR5, LGR6, LHPP, LIAS, LIF, LIG4, LILRB1, LIMK2, LIN28A, LIN28B, LIPC,
LIPE, LIPG, LMNA, LMO7, LNPEP, LOC101060233, LOC102723407, LOC102724197, LOC102724334, LOC102724560, LOC105371045, LONP1, LOX, LOXL2, LPA, LPAR1, LPAR2, LPAR3, LPIN1, LPIN2, LPL, LRG1, LRIT1, LRP1, LRP2,
LRP5, LRP6, LRPAP1, LRRC55, LRRC7, LTA, LTB4R, LTBP1, LTBR, LYPD4, LYPLA1, LYZ, MADD, MAFA, MAGEC3, MAGT1, MAK16, MALRD1, MALT1, MAML3, MAMLD1, MAN2A1, MANF, MAOA, MAP1LC3A,
MAP1LC3B, MAP2, MAP2K2, MAP2K3, MAP2K6, MAP2K7, MAP3K1, MAP3K20, MAP3K5, MAP3K7, MAP3K8, MAP3K9, MAP4K4, MAP4K5, MAP6, MAPK1, MAPK13, MAPK14, MAPK3, MAPK7, MAPK8, MAPK8IP1, MAPKAPK5, MAPT, MARCHF1,
MARCHF3, MARCKSL1, MARK2, MARK4, MAS1, MASP1, MASP2, MAT2B, MB, MBL2, MBNL2, MBOAT4, MBOAT7, MC2R, MC3R, MC4R, MCAM, MCF2L, MCF2L2, MCHR1, MCM3, MCTP2, MDK, MDM2, MDM4,
MECP2, MED13, MED25, MEF2A, MEFV, MEN1, MEP1B, MET, METAP2, METTL9, MFAP1, MFGE8, MFHAS1, MFN2, MFRP, MFSD1, MGAM, MGAT2, MGP, MICA, MICOS10-NBL1, MICU1, MIF, MINDY4, MIOX,
MIP, MITF, MIXL1, MKKS, MLH1, MLLT3, MLN, MLXIPL, MMAB, MME, MMP1, MMP10, MMP12, MMP14, MMP2, MMP24, MMP3, MMP7, MMP8, MMP9, MMRN1, MNAT1, MNX1, MOCOS, MOGAT2,
MOK, MPG, MPO, MPRIP, MRAS, MRE11, MRGPRX1, MRGPRX3, MRGPRX4, MRPL14, MRPS31, MRTFA, MS4A1, MSC, MSH3, MSI2, MSMB, MSN, MSS51, MST1, MSTN, MSX2, MT-CO1, MT-CO2, MT-CO3,
MT-CYB, MT-ND1, MT-ND5, MT1A, MT1E, MT2A, MTA1, MTDH, MTG1, MTHFR, MTHFS, MTM1, MTNR1A, MTNR1B, MTOR, MTTP, MUL1, MUSK, MUTYH, MVD, MVP, MXD1, MYC, MYCN, MYD88,
MYDGF, MYF6, MYH14, MYH2, MYH6, MYH9, MYLK2, MYO16, MYO5C, MYOCD, MYSM1, MZB1, MZF1, NAAA, NAB2, NAF1, NAMPT, NANOG, NANOS3, NAP1L1, NAPSA, NAT2, NAV3, NBL1, NCALD,
NCAM1, NCF1, NCK1, NCOA1, NCR1, NDFIP1, NDN, NDST1, NDUFS3, NDUFS7, NECTIN1, NEDD4L, NEFL, NEGR1, NES, NEUROD1, NEUROD4, NEUROG3, NF1, NFAT5, NFATC1, NFATC3, NFATC4, NFE2L2, NFIA,
NFIB, NFIC, NFIL3, NFIX, NFKB1, NFKB2, NFKBIA, NGF, NGFR, NHS, NID1, NIF3L1, NLRC4, NLRC5, NLRP1, NLRP3, NLRX1, NME1, NME1-NME2, NME2, NME7, NMUR2, NNAT, NNMT, NOD1,
NOD2, NOG, NOP53, NOS1, NOS1AP, NOS2, NOS3, NOTCH1, NOTCH2, NOTCH3, NOVA1, NOX1, NOX3, NOX4, NOX5, NOXO1, NPEPPS, NPHS1, NPHS2, NPPA, NPPB, NPPC, NPR3, NPS, NPTXR,
NPY, NQO1, NR0B2, NR1H3, NR1H4, NR1I2, NR1I3, NR2C2, NR3C1, NR3C2, NR4A1, NR4A3, NR5A1, NR5A2, NRBP1, NRF1, NRG1, NRG4, NRK, NRP1, NRTN, NSA2, NSD2, NSFL1C, NT5C,
NT5C3A, NT5E, NTF3, NTN1, NTRK1, NTRK2, NTS, NTSR1, NUAK1, NUCB2, NUCLEOLIN, NUMA1, NUP42, NUP62, NUTF2, NVL, OAS3, OAT, OCLN, ODF1, OGA, OGG1, OGN, OGT, OLR1,
OPA1, OPN1LW, OPN1MW, OPN1MW2, OPN4, OPRM1, OPRPN, OPTN, OR10A4, OR12D3, OR2B2, ORAI1, ORM1, OSTM1, OXA1L, OXER1, OXTR, P2RX3, P2RX4, P2RX7, P2RY1, P2RY12, P4HB, PA2G4, PABPC1,
PACSIN2, PADI1, PADI4, PAEP, PAG1, PAGR1, PALD1, PALLD, PAM, PAMR1, PANK2, PANX1, PAOX, PAQR3, PARK7, PARN, PARP1, PARP2, PASK, PAWR, PAX2, PAX4, PAX6, PAX8, PBX1,
PC, PCBD1, PCBP4, PCDHGA4, PCIF1, PCK1, PCK2, PCMT1, PCNT, PCSK1, PCSK2, PCSK7, PCSK9, PCTP, PCYT1A, PCYT1B, PDAP1, PDC, PDCD1, PDCD11, PDCD4, PDE3A, PDE4D, PDE5A, PDE7A,
PDGFA, PDGFB, PDGFD, PDGFRA, PDGFRB, PDHX, PDIA2, PDIK1L, PDILT, PDK1, PDK4, PDPN, PDX1, PEA15, PEBP1, PECAM1, PELI1, PEMT, PER1, PER2, PER3, PES1, PF4, PF4V1, PGC,
PGF, PGM1, PHB1, PHB2, PHGDH, PHLDA2, PHLPP1, PIAS4, PICK1, PIK3C2B, PIK3CA, PIK3CB, PIK3CD, PIK3CG, PIK3R1, PIK3R2, PIK3R4, PIM1, PIN1, PINK1, PIP5K1B, PITX2, PIWIL1, PIWIL4, PKD1,
PKLR, PKM, PKNOX1, PLA2G15, PLA2G1B, PLA2G6, PLA2G7, PLA2R1, PLAG1, PLAGL1, PLAT, PLAU, PLAUR, PLB1, PLCB3, PLCG1, PLEK, PLEKHH2, PLEKHO1, PLG, PLIN1, PLIN2, PLK1, PLK2, PLN,
PLTP, PLVAP, PLXDC1, PLXDC2, PLXNA1, PLXNA2, PLXNA3, PMEL, PNO1, PNP, PNPLA2, PNPLA3, POC1A, PODXL, POLDIP2, POLK, POMC, PON1, PON2, PON3, POR, POSTN, POTEF, POU2F3, POU5F1,
PPARA, PPARD, PPARG, PPARGC1A, PPARGC1B, PPBP, PPIA, PPID, PPIF, PPIG, PPM1K, PPP1R11, PPP1R15B, PPP1R3A, PPP1R3B, PPP1R3C, PPP1R8, PPY, PRDM16, PRDX2, PRDX4, PREP, PRG4, PRKAA1, PRKAA2,
PRKAB1, PRKAG2, PRKAR1A, PRKCA, PRKCB, PRKCD, PRKCE, PRKCQ, PRKCSH, PRKCZ, PRKN, PRL, PRMT1, PRNP, PROC, PROK2, PROM1, PROS1, PROX1, PRPF6, PRRT2, PRSS1, PRSS2, PRSS21, PRSS55,
PRSS8, PSAT1, PSEN1, PSEN2, PSIP1, PSMA6, PSMD10, PSMD7, PSMD9, PSPH, PSPN, PTAFR, PTBP1, PTCRA, PTEN, PTF1A, PTGDR2, PTGDS, PTGIS, PTGS1, PTGS2, PTH, PTH1R, PTHLH, PTK2,
PTK2B, PTN, PTPA, PTPN1, PTPN11, PTPN2, PTPN22, PTPN6, PTPRD, PTPRF, PTPRN, PTPRN2, PTPRT, PTPRU, PTTG1, PTTG1IP, PTX3, PVR, PXDN, PYCARD, PYGO2, PYY, RAB14, RAB38, RAB3A,
RABEPK, RABGEF1, RAC1, RAC2, RACK1, RAD1, RAF1, RAG2, RALBP1, RAMP2, RAP1A, RAPGEF3, RAPGEF4, RAPGEF5, RAPSN, RARRES2, RASA3, RASD1, RASGRP1, RASSF2, RB1CC1, RBFOX1, RBFOX2, RBM14, RBM14-RBM4,
RBM45, RBMS3, RBP3, RBP4, RBPJ, RBPJL, RBPMS, RCAN1, RCBTB1, RCN2, RDH5, RDX, REG1A, REG1B, REG3A, RELA, REM1, REN, RENBP, RERE, REST, RETN, RFC1, RFC2, RFT1,
RFX6, RGCC, RGS1, RHBDF2, RHEB, RHO, RHOT1, RIDA, RIPK1, RIPK2, RIPK3, RIT2, RLN2, RLN3, RMC1, RMDN1, RMDN2, RMDN3, RNASE2, RNASE3, RNASEK, RNF10, RNF185, RNF19A, RNF213,
RNLS, ROBO1, ROBO4, ROCK1, ROCK2, ROMO1, RORC, ROS1, RP9, RPAIN, RPE, RPE65, RPGR, RPL10, RPL14, RPL29, RPL36A, RPLP0, RPP14, RPS19, RPS20, RPS27A, RPS6, RPS6KA1, RPS6KB1,
RPSA, RRAS, RS1, RSPO1, RTN4R, RUNX2, RXRG, RYR2, RYR3, S100A1, S100A12, S100A4, S100A8, S100A9, S100B, SAA1, SAA2, SACM1L, SAG, SALL1, SARDH, SART3, SASH1, SCAF4, SCAF8,
SCARB1, SCD, SCG2, SCG3, SCGN, SCN10A, SCN2A, SCN9A, SCPEP1, SCT, SCUBE1, SDC1, SDC2, SDC4, SDF4, SDHB, SDS, SEC61A1, SELE, SELENBP1, SELENOP, SELENOS, SELL, SELP, SELPLG,
SEMA3A, SEMA3E, SEMA4D, SEMA5B, SEMA6A, SEPTIN7, SEPTIN9, SERP1, SERPINA1, SERPINA12, SERPINA3, SERPINA5, SERPINB1, SERPINB2, SERPINB3, SERPINB6, SERPINC1, SERPINE1, SERPINE2, SERPINF1, SERPING1, SERPINH1, SESN2, SETD2, SETD7,
SETDB2, SF3B6, SFI1, SFRP5, SFTPD, SGCA, SGK1, SGMS2, SGSH, SGSM3, SH2B1, SH2B2, SH2B3, SH3BP4, SH3KBP1, SHBG, SHC1, SHCBP1, SHROOM3, SI, SIAE, SIGLEC5, SIGLEC7, SIGMAR1, SIK1,
SIK3, SIRPA, SIRT1, SIRT2, SIRT3, SIRT4, SIRT5, SIRT6, SIRT7, SIX1, SKIL, SKP2, SLBP, SLC11A1, SLC11A2, SLC12A1, SLC12A3, SLC16A11, SLC16A3, SLC16A4, SLC17A5, SLC18A2, SLC19A1, SLC19A2, SLC19A3,
SLC1A3, SLC22A1, SLC22A12, SLC22A2, SLC22A3, SLC22A6, SLC22A7, SLC22A8, SLC25A20, SLC25A3, SLC25A4, SLC26A6, SLC26A9, SLC27A2, SLC29A2, SLC29A3, SLC2A1, SLC2A10, SLC2A12, SLC2A2, SLC2A3, SLC2A4, SLC2A9, SLC30A10, SLC30A3,
SLC30A7, SLC30A8, SLC33A1, SLC34A1, SLC35A1, SLC35G1, SLC37A4, SLC38A5, SLC39A8, SLC3A1, SLC3A2, SLC41A2, SLC46A1, SLC47A1, SLC50A1, SLC52A1, SLC52A2, SLC5A1, SLC5A2, SLC5A3, SLC6A2, SLC6A4, SLC6A8, SLC7A2, SLC7A5,
SLC7A7, SLC7A9, SLC8A1, SLC9A1, SLC9A3, SLC9A6, SLC9A8, SLCO1B1, SLCO1B3, SLCO2B1, SLCO4C1, SLCO6A1, SLIT2, SLMAP, SLPI, SMAD1, SMAD2, SMAD3, SMAD4, SMAD5, SMAD6, SMAD7, SMARCA4, SMC2, SMCP,
SMG1, SMIM10L2A, SMIM10L2B, SMN1, SMN2, SMO, SMOX, SMPD1, SMPDL3B, SMS, SMUG1, SMURF2, SNAI1, SNAP25, SNAP47, SNCA, SND1, SNED1, SNRNP70, SOAT1, SOCS1, SOCS2, SOCS3, SOCS5, SOD1,
SOD2, SOD3, SORBS1, SORCS1, SORD, SORL1, SORT1, SOS1, SOST, SOSTDC1, SOX13, SOX2, SOX4, SOX6, SP1, SPAG9, SPARC, SPG7, SPHK1, SPHK2, SPINK1, SPP1, SPR, SPRR2A, SPRY1,
SPX, SPZ1, SQSTM1, SREBF1, SREBF2, SRGAP2, SRGN, SRL, SRR, SRRM2, SRSF5, SRSF6, SRXN1, SRY, SST, SSTR4, SSTR5, ST13, ST3GAL4, ST6GAL1, ST8SIA4, STAM, STAM2, STAP2, STAT1,
STAT2, STAT3, STAT4, STAT5A, STAT5B, STC1, STIM1, STIM2, STIP1, STK11, STK17B, STK38, STRA6, STS, STUB1, STX1A, STX4, STXBP1, STXBP3, STXBP6, SUB1, SUCLA2, SUCNR1, SUGP1, SULT1A1,
SUMO1, SUMO4, SUV39H1, SYBU, SYK, SYN2, SYP, SYT1, SYT5, SYVN1, TAAR1, TAC1, TACR1, TADA1, TAF5L, TAFA5, TAGLN, TAGLN2, TALDO1, TAP1, TAP2, TAPBP, TARDBP, TAS1R3, TAS2R13,
TAT, TAX1BP1, TBC1D1, TBC1D31, TBC1D4, TBK1, TBP, TBPL1, TBPL2, TBX1, TBXA2R, TCERG1L, TCF19, TCF21, TCF3, TCF4, TCF7, TCF7L2, TCFL5, TDO2, TDRD9, TEK, TERF1, TERF2IP, TERT,
TET2, TF, TFAM, TFB1M, TFE3, TFF3, TFG, TFPI, TFRC, TG, TGFA, TGFB1, TGFB2, TGFB3, TGFBI, TGFBR1, TGFBR2, TGIF1, TGM2, TH, THADA, THBD, THBS1, THBS2, THBS4,
THEM4, THG1L, THRA, THRB, THSD7B, TICAM2, TIE1, TIMD4, TIMM44, TIMP1, TIMP2, TIMP3, TIMP4, TINAG, TINCR, TIPARP, TIRAP, TKFC, TKT, TKTL1, TKTL2, TLE1, TLE3, TLR1, TLR2,
TLR3, TLR4, TLR5, TLR6, TLR7, TLR9, TM7SF2, TMED7, TMED7-TICAM2, TMEFF2, TMEM18, TMEM217, TMEM245, TMEM63B, TMPRSS6, TMSB4X, TNC, TNF, TNFAIP1, TNFAIP3, TNFAIP8, TNFRSF10B, TNFRSF10D, TNFRSF11A, TNFRSF11B,
TNFRSF1A, TNFRSF1B, TNFRSF6B, TNFRSF8, TNFRSF9, TNFSF10, TNFSF11, TNFSF13B, TNFSF14, TNFSF15, TNIP1, TNMD, TNNI3, TNS2, TOMM40, TOR2A, TP53, TP53INP1, TP63, TPCN2, TPD52, TPGS2, TPM4, TPO, TPRKB,
TPSG1, TPX2, TRAF5, TRAF6, TRAM1, TRD, TRDN, TREH, TREM1, TREM2, TRH, TRIAP1, TRIB3, TRIM11, TRIM13, TRIM31, TRIM63, TRIP10, TRMT10A, TRPA1, TRPC1, TRPC3, TRPC5, TRPC6, TRPM2,
TRPM5, TRPM6, TRPM7, TRPV1, TRPV4, TRPV5, TSACC, TSC1, TSC2, TSC22D1, TSC22D4, TSHZ1, TSPAN33, TSPAN7, TSPAN8, TSPO, TSPYL2, TST, TTC4, TTN, TTR, TUBA1A, TUBB4B, TUBD1, TUG1,
TVP23B, TWIST1, TWIST2, TXN, TXN2, TXNDC5, TXNIP, TXNRD2, TXNRD3, TYK2, TYRO3, TYRP1, UBASH3A, UBD, UBE2I, UBE2O, UBE2Q2, UBE2V1, UBE2Z, UBE4A, UBL4A, UBL5, UBXN11, UCHL1, UCHL3,
UCN2, UCN3, UCP1, UCP2, UCP3, UFM1, UGCG, UGT8, ULK1, UMOD, UNC13A, UNC13B, UNC5D, UPK2, UPP1, UPP2, UPRT, USE1, USF1, USP18, USP19, UTRN, UTS2, UTS2R, VAC14,
VAMP2, VAMP4, VASH1, VASH2, VASP, VAV1, VAV2, VAV3, VCAM1, VCAN, VDAC1, VDAC2, VDR, VEGFA, VEGFB, VEGFC, VGF, VIM, VIP, VLDLR, VPREB1, VPS13C, VPS26A, VPS51, VSIG4,
VSIR, VTCN1, VTN, VWA2, VWF, WARS1, WASF1, WASF2, WASF3, WDHD1, WDR13, WDR72, WDR83, WFS1, WIPF2, WNK1, WNT1, WNT3A, WNT5A, WNT6, WNT7A, WRN, WT1, WWTR1, XBP1,
XDH, XIAP, XK, XPC, XPR1, XRCC1, XYLT1, XYLT2, YAP1, YBX1, YES1, YWHAZ, YY1, ZACN, ZBTB16, ZBTB7C, ZC3H12A, ZC4H2, ZCCHC8, ZEB1, ZEB2, ZFHX3, ZFP36, ZFR, ZGLP1,
ZGPAT, ZMYM2, ZNF236, ZNF318, ZNF395, ZNF410, ZNRF1, ZPR1

Set: Diabetes
Link: https://www.disgenet.org/browser/0/1/0/C0730285
